Organism: Caenorhabditis elegans
Source: WormBase phenotype annotations

Genes whose perturbation gives this phenotype (51):
- acy-1 (adenylate cyclase): (allele) WBPaper00045634
- aptf-1 (Transcription factor aptf-1): (allele) WBPaper00049336; (allele) WBPaper00057148
- B0244.13 (ncRNA): (allele) WBPaper00036308; (allele) WBPaper00051118
- B0244.t1 (tRNA-Gly): (allele) WBPaper00036308; (allele) WBPaper00051118
- B0244.t3 (tRNA-Gly): (allele) WBPaper00036308; (allele) WBPaper00051118
- bre-4 (Beta-1,4-N-acetylgalactosaminyltransferase bre-4): (allele) WBPaper00051118
- ced-5 (Dedicator of cytokinesis protein 1): (allele) WBPaper00051118
- ceh-10 (Homeobox protein ceh-10): (allele) WBPaper00036308; (RNAi) WBPaper00036308
- ceh-14 (LIM/homeobox protein ceh-14): (allele) WBPaper00036308; (RNAi) WBPaper00036308
- ceh-17 (Homeobox protein ceh-17): (allele) WBPaper00036308; (RNAi) WBPaper00036308
- cnb-1 (EF-hand domain-containing protein;Protein phosphatase 2B regulatory subunit cnb-1): (allele) WBPaper00035944
- crh-1 (CREB homolog crh-1): (allele) WBPaper00045634
- daf-2 (Insulin-like receptor subunit beta;Protein kinase domain-containing protein;receptor protein-tyrosine kinase): (allele) WBPaper00041718
- dat-1 (Sodium-dependent dopamine transporter): (allele) WBPaper00045634
- dop-1 (Dopamine receptor 1): (allele) WBPaper00045634
- egl-4 (cGMP-dependent protein kinase;cGMP-dependent protein kinase egl-4): (allele) WBPaper00001709; (allele) WBPaper00035944; (allele) WBPaper00038400
- flp-11 (SPLDEEDFAPESPLQ-amide): (allele) WBPaper00049336
- flp-2 (SPREPIRF-amide): (allele) WBPaper00050063
- frpr-18 (FMRFamide peptide receptor frpr-18): (allele) WBPaper00050063; (RNAi) WBPaper00050063
- glp-1 (glp-1/Notch intracellular domain): (allele) WBPaper00038400
- goa-1 (Guanine nucleotide-binding protein G(o) subunit alpha): (allele) WBPaper00045634
- gsa-1 (Guanine nucleotide-binding protein G(s) subunit alpha): (allele) WBPaper00045634
- ida-1 (Receptor-type tyrosine-protein phosphatase-like ida-1): (allele) WBPaper00036308; (allele) WBPaper00051118
- jnk-1 (Stress-activated protein kinase jnk-1): (allele) WBPaper00045634
- kin-2 (cAMP-dependent protein kinase regulatory subunit): (allele) WBPaper00044546
- kin-29 (Serine/threonine-protein kinase kin-29): (allele) WBPaper00051005
- lag-2 (Protein lag-2): (allele) WBPaper00038400
- let-23 (Receptor tyrosine-protein kinase let-23;receptor protein-tyrosine kinase): (allele) WBPaper00036308; (RNAi) WBPaper00031030; (RNAi) WBPaper00036308
- lim-6 (LIM/homeobox protein lim-6): (allele) WBPaper00049336
- lin-12 (lin-12/Notch intracellular domain): (allele) WBPaper00038400
- nlp-22 (Neuropeptide-Like Protein): (allele) WBPaper00044546; (RNAi) WBPaper00044546
- nmr-1 (LITAF domain-containing protein): (allele) WBPaper00035944
- npr-1 (Neuropeptide receptor npr-1): (allele) WBPaper00051410
- osm-11 (Notch ligand osm-11): (allele) WBPaper00038400
- osm-3 (Osmotic avoidance abnormal protein 3): (allele) WBPaper00035944
- osm-6 (Intraflagellar transport protein 52 C-terminal domain-containing protein): (allele) WBPaper00035944
- osm-7 (uncharacterized protein): (allele) WBPaper00038400
- pde-4 (Phosphodiesterase;putative 3',5'-cyclic-AMP phosphodiesterase pde-4): (allele) WBPaper00045634
- pdfr-1 (Calcitonin receptor-like protein 1): (allele) WBPaper00041718
- plc-3 (1-phosphatidylinositol 4,5-bisphosphate phosphodiesterase gamma plc-3): (allele) WB:WBVar00250336
- rack-1 (Small ribosomal subunit protein RACK1): (allele) WBPaper00051118
- ser-4 (G-protein coupled receptors family 1 profile domain-containing protein): (allele) WBPaper00045634
- shk-1 (Potassium voltage-gated channel protein shk-1): (allele) WBPaper00045634
- sym-3 (C2 NT-type domain-containing protein): (allele) WBPaper00051118
- T01B6.1 (uncharacterized protein): (allele) WBPaper00044546
- tax-6 (Serine/threonine-protein phosphatase 2B catalytic subunit): (allele) WBPaper00035944; (allele) WBPaper00045634
- tbh-1 (Tyramine beta-hydroxylase): (allele) WBPaper00045634
- tdc-1 (Tyrosine decarboxylase): (allele) WBPaper00045634
- unc-25 (Glutamate decarboxylase;Glutamate decarboxylase 1): (allele) WBPaper00035944; (allele) WBPaper00045634
- unc-49 (Gamma-aminobutyric acid receptor subunit beta;Neur_chan_memb domain-containing protein;Neurotransmitter-gated ion-channel ligand-binding domain-containing protein;Neurotransmitter-gated ion-channel transmembrane domain-containing protein;uncharacterized protein): (allele) WBPaper00045634
- W07E11.1 (glutamate synthase (NADH)): (allele) WBPaper00050063

Further genes annotated to more specific terms (2):
unc-108, flp-13

Phenotype: quiescence variant
Exhibition of quiescent behavior under inappropriate conditions and improper recovery from quiescent state. Quiescent behavior is normally coupled with lethargus.
Identifier: WBPhenotype:0001524
Parent terms: is a organism behavior variant
Child terms with annotated genes: EGF-induced sleep variant (3); EGF-induced sleep resistant (5)
